500 genes up-regulated by SARS-CoV-2 in human intestinal organoids from GSE149312 differentiantion 24h
Homo sapiens, Enrichr library COVID-19 Related Gene Sets 2021

Study: GSE149312
Set type: gene sets from coronavirus studies: infection signatures, host interactors and screen hits
Resource: https://maayanlab.cloud/covid19/

Genes (461):
ACOT9, ACSL3, ACTB, ACTN1, ADGRF4, ADH1C, AGPS, AGR2, AGR3, AHCY, AKT1S1, AKT2, ALDH3A1, ALG3, ANO1, AP2B1, APBA3, APH1A, APOBEC3C, APRT, AREG, ARF5, ARHGDIA, ARMC6, ARMC7,
ARPC1B, ATAD3B, ATF6B, ATP9B, AUP1, AURKAIP1, B4GALT1, BABAM1, BAK1, BANF1, BATF2, BAX, BBC3, BCAR1, BLOC1S3, BLVRB, BMP7, BOLA3, BRD1, BTBD2, C1QBP, CA12, CACFD1, CALR, CAPN1,
CAPZB, CBLL1, CCDC124, CCDC167, CCT7, CD2BP2, CD320, CD47, CD82, CD9, CDH1, CDK2AP2, CDX2, CEBPA, CENPB, CETN2, CISD3, CLDN4, CLIC1, CLUH, COPRS, CPLX1, CPT1A, CREB3L1, CREG1,
CRELD2, CSK, CSRP1, CTNNBIP1, CTSV, CTSZ, CXCL3, CXCL8, DDAH2, DDB1, DDOST, DDR1, DDX49, DESI1, DGKZ, DHCR24, DHX9, DIMT1, DKK1, DMKN, DNAAF5, DNAJB11, DNAJB2, DOK4, DPP3,
DSTN, DUSP10, DYRK1B, EBNA1BP2, EBP, ECH1, EEF1G, EHD1, EIF5A, ELOF1, EMP1, ENSA, EPB41L2, EPHB2, ERP29, ESAM, ESD, ESRP2, ETS1, FABP5, FADD, FADS2, FAM219A, FANCE, FASN,
FASTK, FBXW2, FBXW8, FCF1, FGFBP1, FKBP11, FKBP2, FLNA, FOSL1, FOXA3, FPGS, FRMD5, FSIP2, FSTL3, FTSJ1, FUBP1, FUS, FXR2, FXYD5, GAS2L1, GDAP1, GIPC1, GNAI2, GNPNAT1, GPATCH4,
GPC1, GRAMD1B, GSTP1, GTF2A2, GTPBP10, GYS1, HERPUD1, HES1, HGH1, HMBS, HMGCS1, HMGCS2, HMGN2, HNRNPA1, HNRNPL, HNRNPM, HOXA6, HSD11B2, HSP90AA1, HSP90B1, HSPA1L, HSPA5, HSPBP1, HSPD1, HSPE1,
HYAL2, HYOU1, ID1, ID3, IER3, IFITM3, IFRD2, IGFBP2, IL17RE, IL1R2, IMPDH2, IRAK1, ISOC2, JUNB, JUP, KDM2A, KDM4A, KIAA0586, KLHL11, KPNB1, KRT17, KRT18, KRT19, KRT7, KRT8,
KRTCAP3, LAMA3, LAMC2, LAMTOR2, LDHB, LGALS3, LIMK1, LLGL2, LMAN2, LMNA, LSM2, LSM6, LSS, LTBR, MANF, MAPKAPK3, MED25, MED27, MFSD12, MGAT3, MID1IP1, MISP, MMP1, MORC2, MRPL12,
MRPL20, MRPL24, MRPL4, MRPL40, MRPS23, MYADM, MYDGF, NAA10, NABP2, NAP1L1, NAP1L4, NAPRT, NDRG2, NEBL, NECTIN3, NFKBIA, NHP2, NOL11, NOL7, NPM1, NPRL3, NT5DC2, NUDC, NUDT16L1, NUS1,
NUTF2, OASL, OAZ2, ODC1, OLFM4, OSBPL5, OTUB1, P4HTM, PCDH1, PDAP1, PDE6D, PDIA3, PDIA4, PEG10, PELO, PHGDH, PHLDA2, PID1, PIGM, PITX1, PKP3, PLCD3, PLEC, PLEK2, PLEKHM2,
PLP2, POF1B, POLD2, POMP, POP4, POP5, PPIB, PPIF, PPP1CA, PPP2R1B, PPT1, PREB, PRIM2, PRKAG1, PRKAR1B, PRKAR2A, PRMT1, PRPF19, PRRC2A, PRSS23, PSMA3, PSMA6, PSMB10, PSMB2, PSMB4,
PSMB6, PSMC2, PSMC3, PSMC5, PSMD11, PSMD13, PSMD14, PSMD2, PSMD3, PSMD6, PSMD8, PSME3, PTGES3, PTPRU, PYCARD, PYCR1, RAB35, RAD54L2, RAVER1, RBM10, RBM42, RBP1, RCC1, REPS2, RETSAT,
RGP1, RMND1, RNF126, RNPEPL1, RPL10A, RPL22L1, RPL26L1, RPL35, RPL39, RPL5, RPL8, RPP30, RPS18, RPS19, RPS2, RPS3A, RPS4X, RPS6KA4, RPS6KB2, RPS7, RPS9, RPUSD1, RRP1, RRS1, S100A10,
S100A11, S100A14, S100A2, S100P, SBF1, SDC1, SDF2L1, SDHC, SEC11C, SEC61A1, SEMA7A, SERP1, SERPINB2, SERPINB5, SF3A3, SFXN4, SGSM3, SH3BGRL3, SHISA5, SIRAL1, SLC2A6, SLC33A1, SLC34A2, SLC38A5, SLC52A2,
SMARCC1, SMARCD2, SMG6, SNRNP35, SNRPB2, SNRPD1, SNRPE, SNRPF, SP110, SPNS1, SPRR1A, SPRR3, SQLE, SRM, SRSF1, SSBP3, SSR3, STARD10, STARD7, STAT5A, STK38, STX18, STYXL1, SUMF2, SYNGR2,
TACC1, TACSTD2, TAF6, TAGLN2, THOC7, THOP1, TIMM8B, TKT, TLN2, TM4SF1, TMBIM1, TMC6, TMED3, TMED9, TMEM11, TMEM63A, TNFAIP1, TNFRSF12A, TOLLIP, TOMM40, TOR3A, TRA2B, TRAF1, TRAP1, TRAPPC3,
TRAPPC9, TRIM16, TRIM28, TRIM29, TRMT112, TSLIG3A, TSPAN17, TSPYL2, TUBA4A, TUSC1, TWF2, TXN, UBALD1, UBE2S, UGDH, USP36, VAC14, VAPB, VCP, VIM, VPS37B, WNT10A, YBX1, YIF1A, ZC3H3,
ZDHHC12, ZFHX2, ZFPM1, ZNF16, ZNF408, ZNF579, ZNF580, ZNF618, ZNF639, ZNF703, ZNHIT6
